microRNA set: ZNF572
Species: Homo sapiens
Database: miEAA, miRTarBase mature

microRNAs (1):
hsa-miR-335-5p
